# common bile duct neoplasm

Organism: Caenorhabditis elegans
Source: Alliance of Genome Resources disease annotations
Evidence codes: IEA electronic annotation

Tumor or cancer of the COMMON BILE DUCT including the AMPULLA OF VATER and the SPHINCTER OF ODDI.

Associated genes (3):
- B0228.7 (S-methyl-5'-thioadenosine phosphorylase): marker via orthology, IEA based on MTAP (Hsa)
- cnp-2 (Calcineurin-interacting protein 2): marker via orthology, IEA based on MUC1 (Hsa)
- Y46B2A.3 (Fibrinogen C-terminal domain-containing protein): marker via orthology, IEA based on MUC1 (Hsa)

Identifier: DOID:4608
Synonyms: common bile duct neoplasms; neoplasm of common bile duct
Parent terms: is a biliary tract benign neoplasm; is a common bile duct disease; is a Bile Duct Neoplasms
